Gene list: MTHFD1
Species: Homo sapiens
Database: Enrichr library huMAP
Set type: proteins that physically interact with the named protein or belong to its complex
Resource: http://proteincomplexes.org/

Genes (14):
- RPL10 (ribosomal protein L10)
- RPL13 (ribosomal protein L13)
- RPL14 (ribosomal protein L14)
- RPL21 (ribosomal protein L21)
- RPL27A (ribosomal protein L27a)
- RPL3 (ribosomal protein L3)
- RPL30 (ribosomal protein L30)
- RPS15A (ribosomal protein S15a)
- RPS20 (ribosomal protein S20)
- RPS3 (ribosomal protein S3)
- RPS3A (ribosomal protein S3A)
- RPS4X (ribosomal protein S4 X-linked)
- RPS8 (ribosomal protein S8)
- RPS9 (ribosomal protein S9)
